Phenotype: decreased cellular diglyceride level
Species: Schizosaccharomyces pombe
Database: PomBase single-locus phenotype annotations
Description: A cell phenotype observed in the vegetative growth phase of the life cycle in which the amount of one or more diglycerides measured in a cell is lower than normal.
Identifier: FYPO:0005584
Synonyms: decreased cellular DAG level; decreased cellular diacylglycerol level; decreased cellular diglyceride level during vegetative growth; reduced cellular diglyceride level
Parent terms: is a decreased level of substance in cell during vegetative growth

Genes whose perturbation gives this phenotype (4):
- mga2 (IPT/TIG ankyrin repeat-containing transcription regulator): mga2delta (deletion, Substance quantification) PMID:27053105
- ned1 (lipin, phosphatidate phosphatase Ned1): ned1delta (deletion, Substance quantification) PMID:36695178
- nem1 (Nem1-Spo7 phosphatase complex catalytic subunit Nem1): nem1delta (deletion, Substance quantification) PMID:36695178
- nem2 (protein phosphatase regulator Nem2): nem2delta (deletion, Substance quantification) PMID:36695178
